Set: mmu-miR-448-3p
Species: Mus musculus
Database: Enrichr library TargetScan microRNA 2017
Set type: predicted targets of a microRNA
Resource: http://www.targetscan.org/

Genes (1970):
Aadat, Aagab, Aak1, Abca3, Abca8b, Abcc3, Dcc, Abhd12b, Abhd13, Abhd17b, Abhd5, Abitram, Ablim2, Abtb3, Acadsb, Acap3, Acbd3, Acbd7, Acot13, Acox2, Acsl5, Acsl6, Actbl2, Actn4, Actr10,
Acvr1b, Acvr1c, Acvr2a, Acvr2b, Acvrl1, Acyp2, Adam10, Adam12, Adam18, Adam19, Adam22, Adamts13, Adamts5, Adamts8, Adamts9, Adarb2, Adcy1, Adcy7, Adgra2, Adgrg6, Adnp, Adprh, Afdn, Aff1, Aff2,
Aff3, Aga, Agap1, Ager, Agfg1, Agfg2, Ago1, Agpat3, Agps, Ahi1, Ahr, Aida, Ajap1, Akap12, Akap5, Akap7, Akt3, Aldob, Alg6, Alkal2, Alkbh7, Alpk3, Amd1, Amer2, Ammecr1,
Amot, Amph, Angpt2, Angptl1, Ank1, Ank2, Ankdd1a, Ankle2, Ankra2, Ankrd22, Ankrd28, Ankrd33b, Ankrd42, Ankrd45, Ankrd50, Ankrd6, Ano10, Ano2, Antxr1, Antxr2, Ap1ar, Apbb2, Apc, Hap1, Api5,
Apln, Aplp2, Apobec2, Appbp2, Appl1, Aqp1, Aqp4, Arf1, Arhgap17, Arhgap20, Arhgap23, Arhgap32, Arhgap6, Arhgef26, Arhgef33, Arhgef38, Arhgef6, Arid1a, Arid2, Arid4a, Arih1, Ark2c, Arl13b, Arl8a, Armc2,
Armc8, Armc9, Arnt, Arpp19, Arrdc3, Arsb, Asap1, Asb14, Asb7, Asb8, Ash1l, Bnc1, Asph, Aspn, Atad1, Atad2, Atad2b, Atf1, Atf3, Atf7, Atg4a, Atg5, Atosa, Atp10a, Atp10b,
Atp10d, Atp11a, Atp11c, Atp2b2, Atp2b3, Atp2b4, Atp2c1, Atp6v1a, Atp6v1c1, Atrnl1, Atxn1, Atxn1l, Atxn7l1, Aurka, Auts2, Azi2, Azin1, Azin2, B3galnt2, B3gnt2, B3gnt5, Bach1, Bach2, Bag2, Bag3,
Bag4, Bahcc1, Baiap2, Bbx, Bcap29, Bcat1, Bckdhb, Bcl11a, Bcl2, Bcl2l11, Bclaf3, Bean1, Bend3, Bend4, Bend6, Bet1l, Bgn, Bicd2, Birc3, Bltp3a, Bmal1, Bmpr1a, Bmpr2, Bnc2, Bphl,
Bpnt2, Bptf, Brca1, Brd1, Brinp1, Brip1, Bsn, Btaf1, Btbd7, Btg3, Btla, C11ORF63, C11ORF87, C11ORF91, C14ORF28, C15ORF54, C15ORF56, C16ORF52, C17ORF107, C17ORF62, C18ORF25, C18ORF63, C1ORF216, C1ORF27, C21ORF91,
C22ORF39, C2cd2, C2ORF68, C2ORF72, C2ORF88, C3ORF52, C3ORF58, C3ORF70, C5ORF22, C5ORF47, C6ORF106, C6ORF118, C6ORF120, C6ORF132, C6ORF201, C8ORF34, C8ORF37, C8ORF44-SGK3, C8ORF58, C9ORF163, C9ORF40, Cabp7, Cachd1, Cacna1b, Cacna1c,
Cacna1i, Cacnb4, Cacng6, Cacul1, Cacybp, Cadm2, Calcoco1, Calcrl, Calm2, Calml3, Caln1, Camk2a, Camk4, Camsap1, Capn12, Capn15, Capn5, Caprin1, Capza2, Card6, Carns1, Cast, Cav1, Cav2, Cbfb,
Cbl, Cbx5, Ccdc12, Ccdc126, Ccdc186, Ccdc3, Ccdc47, Ccdc50, Ccdc74a, CCDC74B, Ccdc8, Ccdc80, Ccdc82, Ccdc88a, Ccdc89, Ccn4, Ccnd2, Ccnl1, Ccno, Ccp110, Ccpg1, Ccr2, Ccser1, Ccser2, Cd19,
Cd200r1, Cd3g, Cd44, Cdc14a, Cdc42ep1, Cdc42ep4, Cdc50b, Cdc73, Cdh10, Cdhr1, Cdk12, Cdk19, Cdk6, Cdkn1a, Cdon, Cdv3, Celf1, Celf2, Celf6, Cemip2, Cenpk, Cenpq, Cep135, Cep44, Cep76,
Cep85l, Cep97, Cert1, Cfap206, Cfap263, Cfap97, Cfl2, Chd7, Chd9, Chic1, Chm, Chml, Chmp4c, Cib2, Cilk1, Cisd1, Ckap4, Clcn3, Clcn5, Cldn11, Cldn16, Cldn18, Cldn2, Cldn8, Clgn,
Clic4, CLLU1, Cln6, Clock, Clxn, Cmc4, Cmip, Cmklr1, Cnksr2, Cnksr3, Cntf, Cntln, Cntn4, Cntn5, Cntnap1, Coa3, Coch, Cog4, Cog5, Col19a1, Col22a1, Col24a1, Col26a1, Col4a3, Col4a5,
Colec12, Colq, Cops2, Cox10, Cpeb1, Cpeb2, Cpeb4, Cped1, Cplx2, Cpne8, Cpsf6, Creb5, Crebbp, Crem, Cripto, Crmp1, Crot, Crtap, Crtc1, Cry1, Cryga, Csdc2, Csgalnact1, Csnk1g1, Csnk1g3,
Csnk2a2, Csrnp1, Csrnp3, Cttnbp2nl, Cwc15, Cxcl12, Cxcr4, CXORF36, Cyb5r3, Cylc2, Cyp19a1, Cyp1b1, CYP2C9, Cyp2u1, Cyria, Cyth3, D130043K22Rik, D630045J12Rik, Dab2, Dach1, Dact1, Dagla, Dapk1, Dars1, Dbt,
Dcaf12, Dcaf4, Dcaf5, Dcaf7, Dcdc2a, Dchs2, Dclk1, Dcn, Dcp1a, Dcp2, Dcun1d4, Dcx, Ddit4, Ddx20, Ddx3y, Ddx54, DEFB103B, Dele1, Dennd10, Dennd1b, Deptor, Desi1, Desi2, Dgcr8, Dhfr,
Dhx33, Dhx36, Diaph3, Dipk1c, Dlg2, Dlgap2, Dlgap4, Dmc1, Dmd, Dmp1, Dmxl1, Dmxl2, Dnajb11, Dnajb3, Dnajc6, Dnm3, Doc2a, Dock3, Dock9, Dok6, Dot1l, Dpagt1, Dph6, Dpp10, Dpp4,
Dpp6, Dpy19l1, Dpy19l2, Dpysl3, Dr1, Dram1, Dsg2, Dst, Dtna, Dtx3, Dtx3l, Dus4l, Dusp16, Dusp3, Dynlt3, Dyrk2, Dzip3, E2f2, E2f3, E2f8, Eaf1, Ebf1, Echdc3, Ecm2, Eda,
Eda2r, Edem1, Edil3, Ednrb, Eeig1, Eepd1, Efhc2, Efhd2, Efna3, Efna5, Efnb2, Egr3, Eif4e3, Elavl3, Elf2, Elk4, Ell2, Elmod1, Eloc, Elovl7, Emcn, Emid1, Emp2, Enah, Enkur,
Enox2, Enpp1, Entpd1, Nbl1, Epb41l4b, Epha1, Epha3, Epha4, Epha5, Ephb2, Epn3, Eps8, Erap1, Eras, Erbb4, Erbin, Ermp1, Ero1b, Erp27, Esco2, Esyt2, Etnk1, Etv1, Exoc4, Extl2,
F2r, F2rl3, F5, Fabp2, Fabp3, Fabp7, Fam110b, Fam120aos, Fam120c, Fam124b, FAM133A, Fam133b, Fam13c, Fam161b, Fam162b, Fam168a, Fam168b, Fam20a, Fam234b, Fam76b, Fam8a1, Fam98a, Fan1, Fancf, Fat3,
Faxc, Fbrsl1, Fbxl17, Fbxo28, Fbxo30, Fbxo32, Fbxo33, Fbxo40, Fbxo45, Fbxo8, Fbxw11, Fcho2, Fermt2, Fgd4, Fgf12, Fgf2, Fgfbp1, Fgl2, Fgr, Fhdc1, Fhip1a, Fhip2a, Fibin, Fignl2, Fktn,
Fli1, Flrt2, Flt1, Flvcr1, Fmr1, Fndc1, Fndc3a, Fnta, Foxd1, Foxj3, Foxm1, Foxn2, Foxn3, Foxo1, Foxo3, Foxred2, Frem1, Frem3, Frmd4a, Frmd5, Fryl, Ftsj1, Furin, Fut4, Fut9,
Fxn, Fxr1, Fyb1, Fyb2, Rufy3, Fzd10, Fzd3, Fzd6, Gab1, Gabbr2, Gabpa, Gabra4, Gabrb2, Gabrb3, Gabrg1, Gad2, Galnt13, Galnt3, Galnt4, Galnt6, Gan, Gas1, Gask1b, Gatad2a, Gatad2b,
Gatm, Gca, Gdap2, Gdf10, Gdf6, Gemin8, Gfod1, Gfpt2, Ghr, Gimap1, Gipc3, Git2, Gk5, Glce, Glg1, Glis3, Glrb, Gls, Gmeb2, Gmnc, Gna13, Gnai1, Gnb4, Gnl1, Gnpda2,
Golga1, Golga3, Golga7, Gpat4, Gpd1l, Gpd2, Gphn, Gpi1, Gpm6a, Gpn1, Gpr155, Gpr158, Gpr180, Gpr4, Gpr82, Gpr85, Gprc5a, Gramd2a, Grb2, Greb1, Grem2, Grhl3, Grik2, Grik3, Grin2a,
Grip1, Grip2, Gripap1, Grm5, Grm6, Grsf1, Gskip, Gspt1, Gtf2h2, GTF2H2C, GTF2H2C_2, Gtf3c3, Gtf3c6, GUCA1C, Gucy1a1, Gxylt1, Hapln1, Haus2, Haus6, Hcfc2, Hdlbp, Heatr1, Hectd2, Hecw1, Hecw2,
Herc2, Herc4, Hey2, Hif1an, Hipk1, Hipk2, Hivep3, Hmgn5, Hnf4g, Hnrnpa1, Hnrnpa2b1, Hnrnpll, Homer1, Hook3, Hormad1, Hoxa11, Hoxc8, Hps3, Hpse, Hs3st5, Hs6st3, Hsp90ab1, Hspa12a, Hspa1l, Hspa9,
Htatsf1, Htr1f, Htt, Hycc1, Iars2, Ibsp, Icos, Idi1, Iffo2, IFNL1, Ift56, Igdcc4, Igf1, Igf1r, Igf2, Igfbp3, Iglon5, Igsf3, Ikbkb, Ikzf1, Ikzf2, Il10ra, Il12b, Il18r1, Il18rap,
Il6st, Impa1, Impg1, Impg2, Ing2, Ing3, Ing5, Inhbb, Ino80d, Insr, Ints6, Ipo7, Ipo9, Ippk, Iqch, Iqck, Iqgap1, Irag1, Irak1, Ireb2, Irf2, Irf4, Irs2, Irx2, Ism1,
Itga2, Itga4, Itgav, Itpr1, Itpripl2, Itsn2, Jade1, Jade2, Jag1, Jak1, Jakmip3, Jam3, Jph3, Kank4, Kansl1l, Katnal1, Katnbl1, Kbtbd12, Kbtbd13, Kbtbd7, Kcna1, Kcna4, Kcna6, Kcnab1, Kcnb1,
Kcnc1, Kcnc4, Kcnd1, Kcne2, Kcng3, Kcnh7, Kcnip4, Kcnj10, Kcnj13, Kcnj2, Kcnj3, Kcnk10, Kcnk3, Kcnma1, Kcnmb2, Kcnn3, Kcnq3, Kcnq4, Kctd1, Kctd15, Kctd16, Kctd9, Kdm4c, Kdm5b, Kdm6a,
Kdm7a, Kdr, Kdsr, KIAA0040, KIAA0754, KIAA1211, KIAA1324L, KIAA1522, Kidins220, Kif11, Kif1b, Kif3c, Kif7, Klf12, Klf13, Klf15, Klf3, Klf5, Klf6, Klf9, Klhdc2, Klhl1, Klhl22, Klhl28, Klhl3,
Klhl4, Klhl5, Kmt2e, Kndc1, Kpna3, Kpna4, Kras, Kremen1, Krt77, KRTAP4-4, L3mbtl3, Lamc1, Lamp2, Lancl3, Large1, Larp4, Lats1, Lcor, Ldb3, Ldlrad4, Lep, Lepr, Leprotl1, Lgals8, Lgsn,
Lhfpl1, Lhfpl3, Lhfpl6, Lhx1, Lifr, Lims1, Lin28b, LINC00598, Lipg, Lman2l, Lmbr1, Lmln, Lmx1b, Lnpk, Lnx2, Lpcat2, Lpgat1, Lpp, Lrat, Lrch2, Lrit2, Lrp12, Lrrc55, Lrrc57, Lrrc58,
Lrrc8b, Lrriq3, Lrtm2, Lsamp, Ltbp2, Ltv1, Ly6g5c, Lyn, Lyrm9, Lysmd3, Lyst, Maf, Magi3, Mamld1, Maoa, Map2, Map2k4, Map2k6, Map3k1, Map3k13, Map3k3, Map3k4, Map3k7, Map3k8, Map4k5,
Map6d1, Map7d3, Mapk1, Mapk6, Mapk7, Mapkbp1, Ebf3, Marchf1, Marchf5, Masp1, Mast4, Mbd4, Mbnl1, Mbnl2, Mbnl3, Mboat1, Mbtd1, Mbtps1, Mbtps2, Mcee, Mcemp1, Mcf2l, MCF2L2, Mcl1, Mcm3ap,
Mcm6, Mctp2, Mcts1, Mdga2, Mecp2, Med11, Med13, Med13l, Med8, Medag, Mef2c, Meis1, Mep1a, Metap1, Mettl18, Mettl8, Mfap3l, Mfap5, Mfhas1, Mfsd6, Mfsd8, Mgarp, Mgat3, Mib1, Mical3,
Mief2, Mier1, Mims2, Minar1, Mindy1, Mip, Mipol1, Mitf, Mkln1, Mknk2, Mllt10, Mlx, Mmd, Mmgt1, Mmp16, Mms22l, Moap1, Mob1b, Mob3c, Mob4, Mogs, Mon2, Mov10, Mpc1, Pfn2, Mpeg1,
Mpo, Mpped2, Mrap2, Mrpl43, Ms4a1, Ms4a4a, Msantd4, Msn, Msra, Mtdh, Mtf1, Mtf2, Mthfs, Mtmr9, Mtr, Mtx3, Muc21, Mxd4, Mxi1, Myadml2, Mycbp, Mycl, Myef2, Myh3, Mylk4,
Myo1b, Myo6, Myocd, Myzap, Mzt1, Naa15, Naa25, Naa38, Naa50, Naaladl2, Nacc2, Nadk2, Naga, Naip1, Nampt, Nap1l2, Napb, Napg, Nat1, Nav1, Nav2, Nbea, Ncam2, Nceh1, Nck1,
Ncoa2, Ncstn, Nde1, Ndfip2, Ndn, Ndrg3, Nebl, Necab1, Negr1, Nek9, Nell2, Nemp2, Neto1, Neurod1, Neurod2, Neurod4, Neurod6, Nf1, Nfasc, Nfat5, Nfatc3, Nfia, Nfib, Nhs, Niban2,
Nicn1, Nim1k, Nin, Nipa1, Nkain2, Nkiras1, Nlgn1, Nmt2, Notch2, Nova1, Npas3, Npc1l1, Nphp1, Npr3, Nptn, Nqo1, Nr2c2, Nr3c1, Nr3c2, Nr4a3, Nrcam, Nrep, Nrg3, Nrgn, Nrip1,
Nrp1, Nrxn1, Nsun4, Nt5c1b, Ntf3, Ntrk2, Nucks1, Nudt16, Nudt4, Nufip1, Nup160, Nxph2, Nxph3, Nxt2, Odf2l, Olah, Olfm1, Olfm3, Onecut2, Oosp2, Opalin, Oprk1, Or4n4, Ormdl3, Osbpl2,
Osbpl9, Ostm1, Mia, Otud3, Otud4, Otud7b, Otx2, Oxr1, P2ry13, Pabir2, Pabir3, Pabpc4l, Padi2, Paip1, Paip2b, Pakap, Pals1, Pank1, Pank3, Pappa, Paqr3, Paqr8, Pard6g, Parg, Pasd1,
Pask, Pate3, Patz1, Pawr, Pax2, Pax8, Paxbp1, Pbxip1, Pcdh15, Pcdh18, Pcdh7, Pcdh8, Pcdh9, Pcdha1, Pcdha10, Pcdha11, Pcdha12, Pcdha2, Pcdha3, Pcdha4, Pcdha5, Pcdha6, Pcdha7, Pcdha8, Pcdha9,
Pcdhac1, Pcdhac2, Pcdhb13, Pcdhga1, Pcdhga10, Pcdhga11, Pcdhga12, Pcdhga2, Pcdhga3, Pcdhga4, Pcdhga5, Pcdhga6, Pcdhga7, Pcdhga8, Pcdhga9, Pcdhgb1, Pcdhgb2, PCDHGB3, Pcdhgb4, Pcdhgb5, Pcdhgb6, Pcdhgb7, Pcdhgc3, Pcdhgc4, Pcdhgc5,
Pcgf5, Pcid2, Pclo, Pcsk1, Pcyt1b, Pde10a, Pde3b, Pde4d, Pde4dip, Pde7a, Pdk3, Pdk4, Pdlim4, Pdlim5, Pdp1, Pds5a, Peg10, Peg3, Peli1, Pfkfb2, Pgm2l1, Pgm3, Pgr, Phactr2, Phc3,
Phf13, Phf14, Phf20, Phf20l1, Phf3, Phip, Phkb, Phkg2, Phyh, Pi4k2a, Piga, Pik3c2g, Pik3r1, Pik3r3, Pip4p2, Pirt, Pkdcc, Pkib, Pkn2, Pknox1, Plaa, Plaat5, Plag1, Plcb1, Plcxd3,
Plekha2, Plekha3, Plekha6, Plekha7, Plekhg1, Plekhg4, Plekhg7-ps1, Plekhm1, Pls1, Plscr1, Plscr4, Plscr5, Pnn, POC1B-GALNT4, Pof1b, Polr2m, Polr3g, Popdc1, Porcn, Pou2f1, Pou3f2, Ppfibp1, Ppfibp2, Ppil1, Ppm1a,
Ppm1h, Ppm1k, Ppm1n, Ppp1r12a, Ppp1r12b, Ppp1r14d, Ppp1r17, Ppp1r2, Ppp2r5b, Ppp4r3b, Prdm16, Prdm2, Prep, Prickle2, Prkaa1, Prkaa2, Prkab2, Prkacb, Prkar2b, Prkcb, Prkcd, Prkce, Prkcz, Prkra, Prlr,
Prmt6, Prmt8, Prpf40a, Prr18, PRR23B, Prr27, Prr29, Prrc1, Prrg1, Cap1, Psd3, Psme3, Psmf1, Ptafr, Ptbp1, Ptch1, Ptgfrn, Ptpn14, Ptpn3, Ptpn9, Ptprd, Ptpru, Pts, Pura, Pus3,
Pxdn, Tns1, Pyroxd1, Qki, Qser1, R3hdml, Rab11fip2, Rab12, Rab21, Rab22a, Rab2b, Rab3c, Rab3gap1, Rab3ip, Rab7, Rabep1, Rabgap1, Rabgef1, Rabl3, Rad18, Rad51d, Rai14, Rala, Ranbp2, Rap2b,
Rap2c, Rapgef2, Rapgef4, Rapgef5, Rars2, Rasa1, Rasal2, Rasgrp1, Rassf5, Rassf6, Rassf8, Raver2, Rbak, Rbbp5, Rbbp9, Rbfox2, RBM23, Rbm26, Rbm33, Rbm39, Rbm41, Rbms2, Rbmx, Dsc1, Rcan2,
Rcbtb1, Rcor1, Rec114, Reps2, Rest, Ret, Rfk, Rfx3, Rfx5, Rgcc, Rgs4, Rhou, Ribc1, Rictor, Rilpl1, Rims1, Riok2, Riox2, Rln1, Rnf144a, Rnf144b, Rnf169, Rnf170, Rnf180, Rnf182,
Rnf19a, Rnf26, Rnf39, Rnf7, Rnft1, Rngtt, Robo2, Rock1, Rock2, Rora, Rorb, Rph3al, Rpl22, Rpl34, Rprd1b, Rps6ka6, Rps6kb1, Rpusd4, Rragd, Rsbn1, Rtl3, Rtn4, Rtn4rl1, Rttn, Runx1t1,
Runx2, Ryr2, Ryr3, S100A11P1, Sacm1l, Sall4, Samd12, Samd4, Samd5, Samd9l, Samsn1, Sar1b, Sarm1, Satb1, Saxo2, Sbno2, Scaf8, Scai, Scarb2, Scml1, Scml2, Scn2a, Scn3a, Scn4a, Scn4b,
Scn5a, Scrt2, Sdk2, Sec61a2, Secisbp2l, Seh1l, Sel1l, Selenof, Selenoi, Sema3a, Sema4d, Sema4f, Sema4g, Sema5a, Senp3, Senp7, Septin8, Serbp1, Serf2, Serpinb8, Serpine1, Sertad2, Sestd1, Setd1b, Setd5,
Setd6, Sf3b1, Sft2d3, Sftpa1, Sfxn3, Sgcd, Sgk3, Sgms2, Sgpp1, Sgtb, Sh3bgrl2, Sh3bp4, Sh3gl2, Sh3glb1, Sh3kbp1, Sh3tc2, She, Shroom2, Siae, Siah3, Sigmar1, Sim2, Simc1, Sirt1, Six3,
Six4, Ski, Skil, Slain2, Slc12a2, Slc12a3, Slc12a6, Slc16a14, Slc16a6, Slc1a2, Slc22a23, Slc24a1, Slc24a2, Slc25a12, Slc25a15, Slc25a2, Slc25a21, Slc25a23, Slc25a42, Slc26a7, Slc28a3, Slc30a4, Slc33a1, Slc35f4, Slc36a1,
Slc36a2, Nat2, Slc44a1, Slc44a3, Slc48a1, Slc4a4, Slc4a7, Slc5a12, Slc5a3, Slc6a14, Slc6a15, Slc6a19, Slc6a20b, Slc7a11, Slc7a14, Slc7a1, Slc7a6, Slc7a8, Slc9a4, Slc9a9, Slc9d1, Slco3a1, Slco5a1, Slfn5, Slitrk5,
Smad2, Smap1, Smarcd2, Smc1a, Smc2, Smc5, Smchd1, Smpdl3a, Smurf1, Snai1, SNHG28, Snx20, Snx27, Snx30, Socs2, Socs4, Socs5, Socs6, Sohlh1, Sorbs2, Xdh, Sorl1, Sort1, Sos1, Sox1,
Sox11, Sox18, Sox6, Sox7, Sp3, Sp4, Sp6, Sp8, Spag8, Spart, Spast, SPATA12, Spata6, Spcs1, Spcs2, Spcs3, Spdyaos, Spesp1, Sphk2, Spo11, Spock3, Spon1, Spred1, Spred2, Sprtn,
Spry2, Spry3, Spry4, Spta1, Sptbn1, Sptbn4, Sqstm1, Add1, Sri, Srsf10, Srsf11, Ss18, Ssbp2, Ssbp3, Ssh2, Ssr1, Ssr3, Ssx2ip, St18, ST20-MTHFS, St6gal2, St8sia2, Stam2, Stard7, Stat1,
Stau2, Stc2, Steap2, Stimate, Stk11, Stk16, Stk17b, Stk24, Stk35, Stmn2, Stoml3, Strn, Stt3a, Stum, Stx17, Stx7, Stxbp5l, Sun2, Supt7l, Sv2b, Svip, Syap1, Syn1, Syn2, Syn3,
Syncrip, Synj1, Synj2, Synpo, Synpo2, Syt4, Syt7, Syt9, Sytl4, Tab2, Tab3, Tacc1, Tacc2, Tada3, Taf1, Taf13, Taf1b, Taf4, Taf5l, Tagap, Tagln3, Tanc2, Taok1, Tarbp2, Tbc1d19,
Tbc1d2b, Tbc1d30, Tbc1d8b, Tbx3, Tcaim, Tceal1, Tceal9, Tcerg1, Tcerg1l, Me1, Tcf19, Tcf4, Tcl1, Tcof1, Tenm1, Tent4a, Tent5c, Tesk2, Tet2, Tex12, Tfb2m, Tg, Tgoln2, Thap2, THAP9,
Thbs2, Themis, Thnsl2, Thoc2, Tia1, Tigar, Timcc, Timp3, Tlcd4, Tlcd5, Tll1, Tmco4, Tmem107, Tmem132b, Tmem151b, Tmem154, Tmem164, Tmem167, Tmem168, Tmem170b, Tmem215, Tmem218, Tmem26, Tmem260, Tmem33,
Tmem52, Tmem63a, Tmod3, Tmprss11a, TMSB15B, Tmsb4x, Tmx3, Tnfsf10, Tnfsf11, Tnfsf15, Tnfsf4, Tnik, Tnks, Tnp2, Tnpo1, Tnpo3, Tnrc6b, Tns3, Tomm34, Topors, Tor1aip1, Tox3, Tox4, TP63, Tpcn1,
Tpd52l1, Tpp2, Tppp, Tprg1, Traf6, Tram1, Trappc10, Trappc3, Trdn, Trhde, Trib1, Trim25, Trim26, Trim38, Trim67, Trim7, Triobp, Trip11, Trmt10a, Trmt1l, Trmt9b, Trp53inp1, Trp53inp2, Trps1, Tsga10,
Tshz1, Tshz2, Tspan12, Tspan2, Tspyl1, Ttc28, Ttc33, Ttc9, Ttn, Ttyh3, Tubb1, Tulp4, Tusc3, Twf1, Txlng, Txndc11, Tyk2, Ubash3b, Ube2e1, Ube2g1, Ube2h, Ube2j1, Ube2k, Ube2w, Ube2z,
Ube4a, Ubfd1, Ubl3, Ubn2, Ubox5, Ubqln1, Ubqln2, Ubr7, Ubxn2b, Ubxn7, UGT2B10, Uhmk1, Uhrf2, Ulk1, Unc13c, Unc5a, Unc5c, Unc80, Unkl, Upf2, Uqcrb, Uqcrq, Usf3, Ush1g, Usp13,
Usp31, Usp33, Usp36, Usp37, Usp46, Usp51, Utp3, Utrn, Uty, Vamp1, Vamp2, Vamp4, Vash2, Vcam1, Veph1, Vezf1, Vgll3, Vldlr, Vps26a, Vps36, Vps54, Vwa5b2, Vwde, Wasf3, Wbp2nl,
Wdfy3, Wdr26, Wdr33, Wdr37, Wdr72, Wdr76, Wipf3, Wls, Wnk3, Wnt2b, Wnt5a, Wrnip1, Wscd1, Wtap, Wwp1, Xkr8, Xpr1, Xrn1, Xylt1, Xylt2, Yaf2, Yipf2, Yipf6, Yod1, Ythdc1,
Ythdf3, Zbtb10, Zbtb11, Zbtb2, Zbtb21, Zbtb34, Zbtb40, Zbtb43, Zbtb7b, Zbtb7c, Zbtb8b, Zc2hc1a, Zc3h12c, Zc3h15, Zcchc14, Zcchc2, Zcchc24, Zcchc8, Zdhhc1, Zdhhc15, Zdhhc2, Zdhhc6, Zeb2, Zfand5, Zfhx4,
Zfp106, Zfp112, Zfp12, Zfp142, Zfp143, Zfp148, Zfp24, Zfp3, Zfp329, Zfp367, Zfp385c, Zfp407, Zfp451, Zfp518b, Zfp521, Zfp592, Zfp641, Zfp652, Zfp654, Zfp655, Zfp672, Zfp711, Zg16, Zkscan1, Zkscan8,
Zmat2, Zmiz1, ZNF248, ZNF275, ZNF395, ZNF558, ZNF576, ZNF644, ZNF674, ZNF780B, Znhit6, Znrf2, Zranb1, Zscan26, Zswim2, Zxda, Zyg11b, Zyx, Zzef1
